negative regulation of leukocyte degranulation
Homo sapiens, Harmonizome dataset GO Biological Process Annotations 2015

Any process that stops, prevents, or reduces the rate of leukocyte degranulation. (Gene Ontology, GO_0043301)

Link: http://amigo.geneontology.org/amigo/term/GO:0043301
Set type: biological process

Genes (7):
FOXF1, CD300A, HMOX1, RABGEF1, ABR, CCR2, BCR
